angiotensin III signaling pathway via AT1 receptor
Homo sapiens, Rat Genome Database Pathway Ontology annotations

Angiotensin III, like angiotensin II, binds to the type 1 and 2 receptors and triggers downstream signaling pathways. In rats, angiotensin III signaling through the receptor type 1 (AT1) can modulate noradrenergic transmission via phospholipase C activation.

Identifier: PW:0000530
Parent terms: is a angiotensin III signaling pathway
Evidence codes: ISO sequence orthology

Genes annotated directly (1):
- AGT (angiotensinogen): ISO PMID:11100981
